# lignin biosynthetic process

Organism: Arabidopsis thaliana
Source: Gene Ontology annotations
Aspect: biological process
Evidence codes: IBA biological aspect of ancestor; IC inferred by curator; IDA direct assay; IEA electronic annotation; IEP expression pattern; IGI genetic interaction; IMP mutant phenotype; ISS sequence or structural similarity; TAS traceable author statement

The chemical reactions and pathways resulting in the formation of lignins, a class of polymers formed by the dehydrogenetive radical polymerization of various phenylpropanoid monomers.

Genes annotated directly (38):
- APX1 (ascorbate peroxidase 1): acts upstream of or within, IDA PMID:31040279; IEP PMID:31040279; IGI with LysoPL2 PMID:31040279; IMP PMID:31040279
- AT2G22420 (Peroxidase superfamily protein): acts upstream of or within, IMP PMID:27513887 | involved in, IBA
- AT5G66390 (Peroxidase superfamily protein): acts upstream of or within, IMP PMID:23508663
- ATCAD4 (GroES-like zinc-binding alcohol dehydrogenase family protein): acts upstream of or within, IGI with CAD5 PMID:15937231; TAS PMID:7870825 | involved in, IBA; IEA
- BGLU40 (beta glucosidase 40): involved in, IEA
- BGLU41 (beta glucosidase 41): involved in, IEA
- BGLU45 (beta-glucosidase 45): acts upstream of or within, IMP PMID:16814332 | involved in, IEA
- BGLU46 (beta glucosidase 46): acts upstream of or within, IMP PMID:16814332 | involved in, IEA
- BGLU47 (beta-glucosidase 47): involved in, IEA
- CAD1: acts upstream of or within, TAS PMID:8219046 | involved in, IEP PMID:17467016; IEA
- CAD2 (cinnamyl alcohol dehydrogenase homolog 2): involved in, IC PMID:14745009; IBA; IEA
- CAD3 (cinnamyl alcohol dehydrogenase homolog 3): involved in, IC PMID:14745009; IBA; IEA
- CAD5 (cinnamyl alcohol dehydrogenase 5): acts upstream of or within, IMP PMID:14745009; IGI with ATCAD4 PMID:15937231; TAS PMID:1643282 | involved in, IBA; IEA
- CAD6 (cinnamyl alcohol dehydrogenase 6): involved in, IEP PMID:17467016; IBA; IEA
- CAD9 (cinnamyl alcohol dehydrogenase 9): involved in, IMP PMID:16832689; IBA; IEA
- CCOAMT (caffeoyl-CoA 3-O-methyltransferase): acts upstream of or within, ISS PMID:9662519
- CCoAOMT1 (S-adenosyl-L-methionine-dependent methyltransferases superfamily protein): acts upstream of or within, IMP PMID:31073332
- CCR1: acts upstream of or within, IDA PMID:11430991
- CTL2 (chitinase-like protein): acts upstream of or within, IMP PMID:20056293
- CYP98A3 (cytochrome P450, family 98, subfamily A, polypeptide 3): acts upstream of or within, TAS PMID:11891223; IMP PMID:16377748
- DFB (DHFS-FPGS homolog B): acts upstream of or within, IMP PMID:31073332
- DGD1 (UDP-Glycosyltransferase superfamily protein): acts upstream of or within, IMP PMID:26721860
- ELI3-1 (cinnamyl alcohol dehydrogenase 7): involved in, IEP PMID:17467016; IBA; IEA
- ELI3-2 (cinnamyl alcohol dehydrogenase 8): involved in, IEP PMID:17467016; IBA; IEA
- ESB1 (Disease resistance-responsive (dirigent-like protein) family protein): acts upstream of or within, IMP PMID:23940370 | involved in, IBA
- FAH1: acts upstream of or within, TAS PMID:8692910; IMP PMID:9618461; TAS PMID:9880351
- GT72B1 (UDP-Glycosyltransferase superfamily protein): acts upstream of or within, IMP PMID:27273756
- HCT (hydroxycinnamoyl-CoA shikimate/quinate hydroxycinnamoyl transferase): acts upstream of or within, IMP PMID:17237352
- IRX12 (Laccase/Diphenol oxidase family protein): acts upstream of or within, IMP PMID:21447792; IGI with LAC11, LAC17 PMID:24143805
- LAC11 (laccase 11): acts upstream of or within, IGI with IRX12, LAC11 PMID:24143805
- LAC17 (laccase 17): acts upstream of or within, IMP PMID:21447792; IGI with IRX12, LAC11 PMID:24143805
- MTO3 (S-adenosylmethionine synthetase family protein): acts upstream of or within, IMP PMID:11844113
- MYB58 (myb domain protein 58): acts upstream of or within, IMP PMID:19122102 | involved in, IEA
- MYB63 (myb domain protein 63): involved in, IMP PMID:19122102; IEA
- OMT1 (O-methyltransferase 1): acts upstream of or within, IMP PMID:12777055
- PRX52 (Peroxidase superfamily protein): acts upstream of or within, IMP PMID:25410139 | involved in, IBA
- TRA2 (Aldolase-type TIM barrel family protein): acts upstream of or within, IMP PMID:23012438
- TT10 (Laccase/Diphenol oxidase family protein): acts upstream of or within, IMP PMID:16779554

Genes annotated directly: involved in, IBA (5):
AT1G07730 AT2G39430 AT3G24020 AT3G55230 AT4G13580

Identifier: GO:0009809
Synonyms: lignin anabolism; lignin biosynthesis; lignin formation; lignin synthesis
Parent terms: is a phenylpropanoid biosynthetic process; is a lignin metabolic process
